protoporphyrinogen oxidase activity, oxygen as acceptor
Canis lupus familiaris, Gene Ontology annotations

Catalysis of the reaction: 3 O2 + protoporphyrinogen IX = 3 H2O2 + protoporphyrin IX.

Identifier: GO:0004729
Synonyms: oxygen-dependent protoporphyrinogen oxidase activity
Parent terms: is a oxidoreductase activity, acting on the CH-CH group of donors, oxygen as acceptor; is a protoporphyrinogen oxidase activity
Aspect: molecular function
Evidence codes: IBA biological aspect of ancestor; IEA electronic annotation

Genes annotated directly (1):
- PPOX (protoporphyrinogen oxidase): enables, IEA; IBA
